CARTEOLOL
Homo sapiens, Probes & Drugs

Targets (5):
- ADRB1 (adrenoceptor beta 1): partial agonist, antagonist; biochemical pActivity 8.86
- ADRB2 (adrenoceptor beta 2): antagonist; biochemical pActivity 8.22
- ADRB3 (adrenoceptor beta 3): antagonist; drug target
- HTR1A (5-hydroxytryptamine receptor 1A): cellular pActivity 5.06
- OPRK1 (opioid receptor kappa 1): biochemical pActivity 4.93
